Set: ceroid-lipofuscinosis, neuronal
Species: Homo sapiens
Database: Enrichr library OMIM Expanded
Set type: genes associated with a disease
Resource: http://www.omim.org/downloads

Genes (85):
- CXCR2 (C-X-C motif chemokine receptor 2)
- CSNK2A2 (casein kinase 2 alpha 2)
- HNF1A (HNF1 homeobox A)
- NFKB1 (nuclear factor kappa B subunit 1)
- DRD2 (dopamine receptor D2)
- IQGAP1 (IQ motif containing GTPase activating protein 1)
- CTSD (cathepsin D)
- MFSD8 (major facilitator superfamily domain containing 8)
- GNAS (GNAS complex locus)
- MEN1 (menin 1)
- POU2F1 (POU class 2 homeobox 1)
- ADCY5 (adenylate cyclase 5)
- GIPC1 (GIPC PDZ domain containing family member 1)
- AIP (AHR interacting HSP90 co-chaperone)
- KPNA2 (karyopherin subunit alpha 2)
- CLN8 (CLN8 transmembrane ER and ERGIC protein)
- PIK3R1 (phosphoinositide-3-kinase regulatory subunit 1)
- TSHB (thyroid stimulating hormone subunit beta)
- VIPR1 (vasoactive intestinal peptide receptor 1)
- HNF4A (hepatocyte nuclear factor 4 alpha)
- CLN6 (CLN6 transmembrane ER protein)
- PTPN13 (protein tyrosine phosphatase non-receptor type 13)
- FUS (FUS DNA/RNA binding protein)
- THRA (thyroid hormone receptor alpha)
- PPT1 (palmitoyl-protein thioesterase 1)
- CREB1 (cAMP responsive element binding protein 1)
- ADCY2 (adenylate cyclase 2)
- LHB (luteinizing hormone subunit beta)
- EGFR (epidermal growth factor receptor)
- HDAC2 (histone deacetylase 2)
- CDK1 (cyclin dependent kinase 1)
- RGS18 (regulator of G protein signaling 18)
- NCOR2 (nuclear receptor corepressor 2)
- PLAG1 (PLAG1 zinc finger)
- ARHGEF4 (Rho guanine nucleotide exchange factor 4)
- CRHR1 (corticotropin releasing hormone receptor 1)
- CEBPA (CCAAT enhancer binding protein alpha)
- ADCY1 (adenylate cyclase 1)
- JAK2 (Janus kinase 2)
- CLN5 (CLN5 lysosomal BMP synthase)
- SMAD1 (SMAD family member 1)
- CREBBP (CREB binding lysine acetyltransferase)
- CAV1 (caveolin 1)
- TFAP2A (transcription factor AP-2 alpha)
- RELA (RELA proto-oncogene, NF-kB subunit)
- NHERF1 (NHERF family PDZ scaffold protein 1)
- APC (APC regulator of Wnt signaling pathway)
- AXIN2 (axin 2)
- TPP1 (tripeptidyl peptidase 1)
- PTPRK (protein tyrosine phosphatase receptor type K)
- NR2F1 (nuclear receptor subfamily 2 group F member 1)
- GNAQ (G protein subunit alpha q)
- AHR (aryl hydrocarbon receptor)
- STAT3 (signal transducer and activator of transcription 3)
- GTF2B (general transcription factor IIB)
- HMGA2 (high mobility group AT-hook 2)
- OPRD1 (opioid receptor delta 1)
- ADORA2A (adenosine A2a receptor)
- PRKACA (protein kinase cAMP-activated catalytic subunit alpha)
- CSNK2A1 (casein kinase 2 alpha 1)
- PTGIR (prostaglandin I2 receptor)
- HNF1B (HNF1 homeobox B)
- PTPRU (protein tyrosine phosphatase receptor type U)
- CCND1 (cyclin D1)
- EP300 (EP300 lysine acetyltransferase)
- ARNT (aryl hydrocarbon receptor nuclear translocator)
- JAK1 (Janus kinase 1)
- BUB1 (BUB1 mitotic checkpoint serine/threonine kinase)
- HSP90AA1 (heat shock protein 90 alpha family class A member 1)
- TSHR (thyroid stimulating hormone receptor)
- ADRB2 (adrenoceptor beta 2)
- IGF1R (insulin like growth factor 1 receptor)
- CTBP1 (C-terminal binding protein 1)
- PTK2 (protein tyrosine kinase 2)
- CDX2 (caudal type homeobox 2)
- DRD1 (dopamine receptor D1)
- CTNNB1 (catenin beta 1)
- CAV3 (caveolin 3)
- PPP2CA (protein phosphatase 2 catalytic subunit alpha)
- LHCGR (luteinizing hormone/choriogonadotropin receptor)
- FOS (Fos proto-oncogene, AP-1 transcription factor subunit)
- CGA (glycoprotein hormones, alpha polypeptide)
- AKAP13 (A-kinase anchoring protein 13)
- PPARA (peroxisome proliferator activated receptor alpha)
- GNAI2 (G protein subunit alpha i2)
